Meningococcal Infections
Rattus norvegicus, Rat Genome Database disease ontology annotations

Infections with bacteria of the species NEISSERIA MENINGITIDIS.

Identifier: DOID:9008366
Synonyms: Meningococcal Infection
Parent terms: is a Neisseriaceae Infections
Child terms with annotated genes: meningococcal meningitis (10)
Evidence codes: ISO sequence orthology

Genes annotated directly (9):
- Ace (angiotensin I converting enzyme): ISO from CTD PMID:11956052
- Add1 (adducin 1): ISO PMID:18679149
- C3 (complement C3): severity, ISO PMID:3491693
- Cfb (complement factor B): severity, ISO PMID:3491693
- Cfd (complement factor D): ISO from CTD PMID:16527897
- Cfh (complement factor H): ISO from CTD PMID:20694013 | exacerbates, ISO PMID:19047406 | treatment, ISO PMID:25143339
- Cpb2 (carboxypeptidase B2): ISO PMID:14717966
- Fcgr2a (Fc gamma receptor 2A): ISO PMID:10792385 | severity, ISO PMID:11812402
- Il4 (interleukin 4): susceptibility, ISO PMID:20016407

Further genes annotated to more specific terms (10):
- C9 (complement C9)
- Cd46 (CD46 molecule)
- Cfp (complement factor properdin)
- Marco (macrophage receptor with collagenous structure)
- Mmp13 (matrix metallopeptidase 13)
- Mmp9 (matrix metallopeptidase 9)
- Nod2 (nucleotide-binding oligomerization domain containing 2)
- Slc11a1 (solute carrier family 11 member 1)
- Tlr2 (toll-like receptor 2)
- Tlr4 (toll-like receptor 4)
